Escherichia coli MS 115-1: curated Gene Ontology annotations
Source: UniProt-GOA
Evidence codes: EXP inferred from experiment

diadenylate cyclase activity (molecular function, GO:0106408)
- cdnC (Cyclic AMP-AMP-AMP synthase): enables, EXP PMID:31932165
